Organism: Homo sapiens
Source: Enrichr library Rummagene signatures
Set type: gene sets mined from supplementary tables of open-access papers
Resource: https://rummagene.com/

Labelled up (70):
- ADAM19 (ADAM metallopeptidase domain 19)
- AHR (aryl hydrocarbon receptor)
- ANGPT2 (angiopoietin 2)
- ANTXR2 (ANTXR cell adhesion molecule 2)
- ARID5B (AT-rich interaction domain 5B)
- CALD1 (caldesmon 1)
- CAV1 (caveolin 1)
- CAV2 (caveolin 2)
- CD109 (CD109 molecule)
- COL12A1 (collagen type XII alpha 1 chain)
- COL1A1 (collagen type I alpha 1 chain)
- COL1A2 (collagen type I alpha 2 chain)
- COL3A1 (collagen type III alpha 1 chain)
- COL5A2 (collagen type V alpha 2 chain)
- CPA4 (carboxypeptidase A4)
- CTSK (cathepsin K)
- DKK2 (dickkopf Wnt signaling pathway inhibitor 2)
- DOCK10 (dedicator of cytokinesis 10)
- DUSP6 (dual specificity phosphatase 6)
- DYNLT3 (dynein light chain Tctex-type 3)
- EMP1 (epithelial membrane protein 1)
- EPAS1 (endothelial PAS domain protein 1)
- EREG (epiregulin)
- F2RL2 (coagulation factor II thrombin receptor like 2)
- FAP (fibroblast activation protein alpha)
- FBN1 (fibrillin 1)
- FBXO32 (F-box protein 32)
- FN1 (fibronectin 1)
- GRIA3 (glutamate ionotropic receptor AMPA type subunit 3)
- GRK5 (G protein-coupled receptor kinase 5)
- HAPLN1 (hyaluronan and proteoglycan link protein 1)
- HTRA1 (HtrA serine peptidase 1)
- IGFBP5 (insulin like growth factor binding protein 5)
- IL13RA1 (interleukin 13 receptor subunit alpha 1)
- ITGA2 (integrin subunit alpha 2)
- ITGA5 (integrin subunit alpha 5)
- KIAA1549L (KIAA1549 like)
- KLF6 (KLF transcription factor 6)
- LEF1 (lymphoid enhancer binding factor 1)
- LOX (lysyl oxidase)
- LPCAT2 (lysophosphatidylcholine acyltransferase 2)
- LTBP2 (latent transforming growth factor beta binding protein 2)
- MBNL1 (muscleblind like splicing regulator 1)
- MEIS2 (Meis homeobox 2)
- NR2F2 (nuclear receptor subfamily 2 group F member 2)
- NRP1 (neuropilin 1)
- PDGFRA (platelet derived growth factor receptor alpha)
- PDGFRB (platelet derived growth factor receptor beta)
- PLK2 (polo like kinase 2)
- PRTG (protogenin)
- PTGS2 (prostaglandin-endoperoxide synthase 2)
- QPCT (glutaminyl-peptide cyclotransferase)
- SEMA3C (semaphorin 3C)
- SERPINE1 (serpin family E member 1)
- SLITRK6 (SLIT and NTRK like family member 6)
- SNAI2 (snail family transcriptional repressor 2)
- SOAT1 (sterol O-acyltransferase 1)
- SRPX2 (sushi repeat containing protein X-linked 2)
- SULF1 (sulfatase 1)
- TGFB2 (transforming growth factor beta 2)
- TGFBI (transforming growth factor beta induced)
- TIMP2 (TIMP metallopeptidase inhibitor 2)
- TIMP3 (TIMP metallopeptidase inhibitor 3)
- TM4SF1 (transmembrane 4 L six family member 1)
- TMF1 (TATA element modulatory factor 1)
- TNC (tenascin C)
- TNFRSF19 (TNF receptor superfamily member 19)
- WLS (Wnt ligand secretion mediator)
- WNT5A (Wnt family member 5A)
- ZNF521 (zinc finger protein 521)

Set: PMC7333460-Table 4.xlsx-miRNA LS up-Gene
Study: PMC7333460
